# TYRPHOSTIN 23

Organism: Homo sapiens
Source: Harmonizome dataset DGIdb Drug Targets 2026
Set type: drug
Association: protein-drug associations by data aggregation and curation
Measurement: association by data aggregation

Genes (21):
KDM4C, ALPL, L3MBTL1, ALOX15B, NFKB1, RGS4, JAK2, POLH, FEN1, HPGD, POLK, KDM4E, BAZ2B, ALDH1A1, HSD17B10, CYP2C9, MAPT, VDR, CYP1A2, EHMT2, CYP3A4

Link: https://dgidb.org/results?searchType=drug&searchTerms=TYRPHOSTIN 23
